Organism: Homo sapiens
Source: miEAA, GO Annotations indirect mature

microRNAs (264):
hsa-let-7a-3p, hsa-let-7b-3p, hsa-let-7b-5p, hsa-let-7e-5p, hsa-let-7f-1-3p, hsa-miR-101-3p, hsa-miR-10a-5p, hsa-miR-1200, hsa-miR-122-5p, hsa-miR-1237-5p, hsa-miR-124-3p, hsa-miR-1247-3p, hsa-miR-1248, hsa-miR-1257, hsa-miR-127-5p, hsa-miR-1273h-5p, hsa-miR-128-3p, hsa-miR-1281, hsa-miR-1284, hsa-miR-129-5p, hsa-miR-1295b-3p, hsa-miR-1303, hsa-miR-130b-5p, hsa-miR-1321, hsa-miR-136-3p,
hsa-miR-140-3p, hsa-miR-141-5p, hsa-miR-142-5p, hsa-miR-143-5p, hsa-miR-149-3p, hsa-miR-149-5p, hsa-miR-15a-3p, hsa-miR-16-1-3p, hsa-miR-16-5p, hsa-miR-181a-5p, hsa-miR-181b-5p, hsa-miR-1827, hsa-miR-183-5p, hsa-miR-191-3p, hsa-miR-1910-3p, hsa-miR-192-5p, hsa-miR-193b-3p, hsa-miR-193b-5p, hsa-miR-194-3p, hsa-miR-196b-3p, hsa-miR-200a-3p, hsa-miR-204-5p, hsa-miR-211-5p, hsa-miR-215-5p, hsa-miR-218-5p,
hsa-miR-224-5p, hsa-miR-24-3p, hsa-miR-2467-3p, hsa-miR-27b-3p, hsa-miR-2861, hsa-miR-296-3p, hsa-miR-300, hsa-miR-3064-5p, hsa-miR-3074-3p, hsa-miR-30b-3p, hsa-miR-30c-5p, hsa-miR-3116, hsa-miR-3119, hsa-miR-3127-3p, hsa-miR-3150b-3p, hsa-miR-3160-3p, hsa-miR-3170, hsa-miR-3180, hsa-miR-3180-3p, hsa-miR-3184-5p, hsa-miR-3192-5p, hsa-miR-3196, hsa-miR-3202, hsa-miR-320a-3p, hsa-miR-320e,
hsa-miR-323b-3p, hsa-miR-324-3p, hsa-miR-335-5p, hsa-miR-346, hsa-miR-34a-5p, hsa-miR-34b-3p, hsa-miR-34c-5p, hsa-miR-3529-3p, hsa-miR-3611, hsa-miR-3612, hsa-miR-3621, hsa-miR-3649, hsa-miR-3652, hsa-miR-3667-3p, hsa-miR-3672, hsa-miR-3674, hsa-miR-3689a-3p, hsa-miR-3689b-3p, hsa-miR-3689c, hsa-miR-3692-5p, hsa-miR-370-3p, hsa-miR-375-3p, hsa-miR-376a-3p, hsa-miR-377-5p, hsa-miR-378a-3p,
hsa-miR-378a-5p, hsa-miR-381-3p, hsa-miR-3919, hsa-miR-3928-5p, hsa-miR-3960, hsa-miR-412-3p, hsa-miR-423-5p, hsa-miR-424-5p, hsa-miR-4252, hsa-miR-4257, hsa-miR-4270, hsa-miR-4284, hsa-miR-4286, hsa-miR-4287, hsa-miR-4430, hsa-miR-4441, hsa-miR-4447, hsa-miR-4467, hsa-miR-4472, hsa-miR-448, hsa-miR-4487, hsa-miR-4488, hsa-miR-4493, hsa-miR-449a, hsa-miR-449b-3p,
hsa-miR-4505, hsa-miR-451b, hsa-miR-4533, hsa-miR-455-3p, hsa-miR-4635, hsa-miR-4663, hsa-miR-4666a-3p, hsa-miR-4668-5p, hsa-miR-4685-3p, hsa-miR-4690-5p, hsa-miR-4691-5p, hsa-miR-4697-5p, hsa-miR-4717-5p, hsa-miR-4728-3p, hsa-miR-4728-5p, hsa-miR-4731-5p, hsa-miR-4732-5p, hsa-miR-4739, hsa-miR-4753-3p, hsa-miR-4756-5p, hsa-miR-4778-3p, hsa-miR-4784, hsa-miR-484, hsa-miR-492, hsa-miR-494-3p,
hsa-miR-497-5p, hsa-miR-5008-5p, hsa-miR-504-3p, hsa-miR-506-3p, hsa-miR-506-5p, hsa-miR-5088-3p, hsa-miR-5186, hsa-miR-5197-3p, hsa-miR-544a, hsa-miR-548a-5p, hsa-miR-548ab, hsa-miR-548ad-5p, hsa-miR-548ae-5p, hsa-miR-548ak, hsa-miR-548am-5p, hsa-miR-548ap-5p, hsa-miR-548aq-5p, hsa-miR-548ar-5p, hsa-miR-548as-5p, hsa-miR-548au-5p, hsa-miR-548av-5p, hsa-miR-548ay-5p, hsa-miR-548b-5p, hsa-miR-548bb-5p, hsa-miR-548c-5p,
hsa-miR-548d-5p, hsa-miR-548e-5p, hsa-miR-548h-5p, hsa-miR-548i, hsa-miR-548j-5p, hsa-miR-548k, hsa-miR-548l, hsa-miR-548o-5p, hsa-miR-548w, hsa-miR-548y, hsa-miR-558, hsa-miR-5580-5p, hsa-miR-5589-5p, hsa-miR-559, hsa-miR-5590-3p, hsa-miR-5698, hsa-miR-5700, hsa-miR-5704, hsa-miR-578, hsa-miR-5787, hsa-miR-581, hsa-miR-586, hsa-miR-593-3p, hsa-miR-6086, hsa-miR-6165,
hsa-miR-624-5p, hsa-miR-6499-3p, hsa-miR-650, hsa-miR-6504-5p, hsa-miR-6507-5p, hsa-miR-6510-5p, hsa-miR-6511a-5p, hsa-miR-6516-5p, hsa-miR-655-5p, hsa-miR-6720-3p, hsa-miR-6749-3p, hsa-miR-6754-5p, hsa-miR-6756-3p, hsa-miR-6758-5p, hsa-miR-6770-5p, hsa-miR-6777-5p, hsa-miR-6778-3p, hsa-miR-6779-5p, hsa-miR-6780a-5p, hsa-miR-6783-5p, hsa-miR-6785-5p, hsa-miR-6792-3p, hsa-miR-6799-5p, hsa-miR-6806-3p, hsa-miR-6807-5p,
hsa-miR-6816-5p, hsa-miR-6818-3p, hsa-miR-6825-5p, hsa-miR-6832-3p, hsa-miR-6832-5p, hsa-miR-6842-3p, hsa-miR-6846-5p, hsa-miR-6848-5p, hsa-miR-6855-5p, hsa-miR-6856-5p, hsa-miR-6864-3p, hsa-miR-6875-3p, hsa-miR-6883-5p, hsa-miR-6889-5p, hsa-miR-6893-3p, hsa-miR-6895-3p, hsa-miR-7-5p, hsa-miR-7106-5p, hsa-miR-7155-5p, hsa-miR-7160-5p, hsa-miR-7162-3p, hsa-miR-765, hsa-miR-7843-3p, hsa-miR-7856-5p, hsa-miR-8054,
hsa-miR-8065, hsa-miR-8072, hsa-miR-8074, hsa-miR-8077, hsa-miR-873-3p, hsa-miR-874-5p, hsa-miR-877-3p, hsa-miR-889-3p, hsa-miR-9-5p, hsa-miR-92a-2-5p, hsa-miR-92a-3p, hsa-miR-93-3p, hsa-miR-95-5p, hsa-miR-98-3p

microRNA set: MAP-kinase scaffold activity (GO:0005078)
